Gene list: RIBC2
Species: Homo sapiens
Database: Harmonizome dataset Pathway Commons Protein-Protein Interactions
Description: RIB43A domain with coiled-coils 2.  (NCBI Entrez Gene Database, 26150)
Link: http://www.ncbi.nlm.nih.gov/gene/26150
Set type: interacting protein
Association: protein-protein associations from low-throughput or high-throughput protein-protein interaction data
Measurement: association by data aggregation

Genes (91):
- AP2B1 (adaptor related protein complex 2 subunit beta 1)
- APC2 (APC regulator of Wnt signaling pathway 2)
- APLF (aprataxin and PNKP like factor)
- ATRIP (ATR interacting protein)
- BEGAIN (brain enriched guanylate kinase associated)
- C1QBP (complement C1q binding protein)
- CCDC85B (coiled-coil domain containing 85B)
- CHCHD2 (coiled-coil-helix-coiled-coil-helix domain containing 2)
- CHCHD2P9 (coiled-coil-helix-coiled-coil-helix domain containing 2 pseudogene 9)
- COPS6 (COP9 signalosome subunit 6)
- DAP3 (death associated protein 3)
- DBT (dihydrolipoamide branched chain transacylase E2)
- DDX17 (DEAD-box helicase 17)
- DDX5 (DEAD-box helicase 5)
- EFEMP2 (EGF-like fibulin extracellular matrix protein 2)
- FBL (fibrillarin rRNA 2'-O-methyltransferase)
- FSBP (fibrinogen silencer binding protein)
- GFAP (glial fibrillary acidic protein)
- GTPBP3 (GTP binding protein 3, mitochondrial)
- HADHB (hydroxyacyl-CoA dehydrogenase trifunctional multienzyme complex subunit beta)
- HNRNPA0 (heterogeneous nuclear ribonucleoprotein A0)
- HNRNPA2B1 (heterogeneous nuclear ribonucleoprotein A2/B1)
- HNRNPC (heterogeneous nuclear ribonucleoprotein C)
- HNRNPCL1 (heterogeneous nuclear ribonucleoprotein C like 1)
- HNRNPL (heterogeneous nuclear ribonucleoprotein L)
- HNRNPR (heterogeneous nuclear ribonucleoprotein R)
- HNRNPU (heterogeneous nuclear ribonucleoprotein U)
- HOOK2 (hook microtubule tethering protein 2)
- IGF2BP1 (insulin like growth factor 2 mRNA binding protein 1)
- ILF2 (interleukin enhancer binding factor 2)
- JUP (junction plakoglobin)
- KRT15 (keratin 15)
- MBL2 (mannose binding lectin 2)
- MOGS (mannosyl-oligosaccharide glucosidase)
- MRPL1 (mitochondrial ribosomal protein L1)
- MRPL12 (mitochondrial ribosomal protein L12)
- MRPL13 (mitochondrial ribosomal protein L13)
- MRPL15 (mitochondrial ribosomal protein L15)
- MRPL16 (mitochondrial ribosomal protein L16)
- MRPL19 (mitochondrial ribosomal protein L19)
- MRPL2 (mitochondrial ribosomal protein L2)
- MRPL20 (mitochondrial ribosomal protein L20)
- MRPL23 (mitochondrial ribosomal protein L23)
- MRPL27 (mitochondrial ribosomal protein L27)
- MRPL3 (mitochondrial ribosomal protein L3)
- MRPL37 (mitochondrial ribosomal protein L37)
- MRPL38 (mitochondrial ribosomal protein L38)
- MRPL40 (mitochondrial ribosomal protein L40)
- MRPL43 (mitochondrial ribosomal protein L43)
- MRPL44 (mitochondrial ribosomal protein L44)
- MRPL48 (mitochondrial ribosomal protein L48)
- MRPL49 (mitochondrial ribosomal protein L49)
- MRPL53 (mitochondrial ribosomal protein L53)
- MRPL9 (mitochondrial ribosomal protein L9)
- MRPS14 (mitochondrial ribosomal protein S14)
- MRPS22 (mitochondrial ribosomal protein S22)
- MRPS27 (mitochondrial ribosomal protein S27)
- MRPS28 (mitochondrial ribosomal protein S28)
- MRPS31 (mitochondrial ribosomal protein S31)
- MRPS5 (mitochondrial ribosomal protein S5)
- MRPS7 (mitochondrial ribosomal protein S7)
- MTUS2 (microtubule associated scaffold protein 2)
- NINL (ninein like)
- NONO (non-POU domain containing octamer binding)
- NRBP1 (nuclear receptor binding protein 1)
- PABPC1 (poly(A) binding protein cytoplasmic 1)
- PABPC3 (poly(A) binding protein cytoplasmic 3)
- PJA1 (praja ring finger ubiquitin ligase 1)
- PTCD3 (pentatricopeptide repeat domain 3)
- RAD54B (RAD54 homolog B)
- RALY (RALY heterogeneous nuclear ribonucleoprotein)
- RALYL (RALY RNA binding protein like)
- RPL18A (ribosomal protein L18a)
- RPS11 (ribosomal protein S11)
- RPS23 (ribosomal protein S23)
- RPS24 (ribosomal protein S24)
- RPS29 (ribosomal protein S29)
- RPS4X (ribosomal protein S4 X-linked)
- RPS7 (ribosomal protein S7)
- RPS8 (ribosomal protein S8)
- SERPINH1 (serpin family H member 1)
- SRP14 (signal recognition particle 14)
- SYNCRIP (synaptotagmin binding cytoplasmic RNA interacting protein)
- TEX11 (testis expressed 11)
- TRAF2 (TNF receptor associated factor 2)
- TREX1 (three prime repair exonuclease 1)
- TRIM23 (tripartite motif containing 23)
- TRIM37 (tripartite motif containing 37)
- USHBP1 (USH1 protein network component harmonin binding protein 1)
- VIM (vimentin)
- YBX1 (Y-box binding protein 1)
